Organism: Caenorhabditis elegans
Source: WormBase anatomy annotations

Genes expressed here (1):
- dig-1 (Mesocentin): WBPaper00028377

Structure: SM3L.app
post-embryonic cell of pedigree SM3L.app
Identifier: WBbt:0007342
Parent terms: is a post-embryonic cell
